# neuromuscular junction development, skeletal muscle fiber

Organism: Sus scrofa
Source: Gene Ontology annotations
Aspect: biological process
Evidence codes: IEA electronic annotation

A process that is carried out at the cellular level which results in the assembly, arrangement of constituent parts, or disassembly of a neuromuscular junction that targets a skeletal muscle fiber.

Genes annotated directly (1):
- CNTNAP1 (contactin associated protein 1): involved in, IEA

Identifier: GO:0098529
Parent terms: is a neuromuscular junction development; part of skeletal muscle fiber development
